Organism: Homo sapiens
Source: Harmonizome dataset DISEASES Text-mining Gene-Disease Association Evidence Scores
Set type: disease
Association: gene-disease associations from automated text-mining of biomedical literature
Measurement: association by text-mining

Genes (39):
- SLC26A4 (solute carrier family 26 member 4)
- FOXI1 (forkhead box I1)
- GJB2 (gap junction protein beta 2)
- GJB3 (gap junction protein beta 3)
- KCNJ10 (potassium inwardly rectifying channel subfamily J member 10)
- GJB6 (gap junction protein beta 6)
- TECTB (tectorin beta)
- ATP6V0A4 (ATPase H+ transporting V0 subunit a4)
- ATP6V1B1 (ATPase H+ transporting V1 subunit B1)
- SLC26A5 (solute carrier family 26 member 5)
- SLC12A2 (solute carrier family 12 member 2)
- UCN (urocortin)
- CDH23 (cadherin related 23)
- GSDME (gasdermin E)
- MYO15A (myosin XVA)
- POU4F3 (POU class 4 homeobox 3)
- NARS1 (asparaginyl-tRNA synthetase 1)
- TMC1 (transmembrane channel like 1)
- DIO3 (iodothyronine deiodinase 3)
- OTOF (otoferlin)
- POU3F4 (POU class 3 homeobox 4)
- KCNQ4 (potassium voltage-gated channel subfamily Q member 4)
- DIO2 (iodothyronine deiodinase 2)
- COCH (cochlin)
- FOXE1 (forkhead box E1)
- PCDH15 (protocadherin related 15)
- SIX1 (SIX homeobox 1)
- TFAP2A (transcription factor AP-2 alpha)
- A1BG (alpha-1-B glycoprotein)
- SLC4A1 (solute carrier family 4 member 1 (Diego blood group))
- USH2A (usherin)
- MYO7A (myosin VIIA)
- TG (thyroglobulin)
- THRB (thyroid hormone receptor beta)
- WFS1 (wolframin ER transmembrane glycoprotein)
- PGRMC1 (progesterone receptor membrane component 1)
- PAX8 (paired box 8)
- TRPC5 (transient receptor potential cation channel subfamily C member 5)
- KCNQ1 (potassium voltage-gated channel subfamily Q member 1)

Set: enlarged vestibular aqueduct
OMIM mapping confirmed by DO. [SN]. (Human Disease Ontology, DOID_0050332)
